Organism: Homo sapiens
Source: Probes & Drugs

Targets (8):
- NLRP3 (NLR family pyrin domain containing 3): biochemical pActivity 4.76
- TGR: biochemical pActivity 5.28
- DNAB: biochemical pActivity 5.57
- RAD51 (RAD51 recombinase): biochemical pActivity 5.31
- TP53 (tumor protein p53): biochemical pActivity 4.85
- MAPT (microtubule associated protein tau): biochemical pActivity 5.5
- FFP: biochemical pActivity 4.4
- RORC (RAR related orphan receptor C): biochemical pActivity 5.42

Compound: PD226779
